Organism: Sus scrofa
Source: Gene Ontology annotations
Aspect: biological process
Evidence codes: IEA electronic annotation

Genes annotated directly (1):
- SIX3 (SIX homeobox 3): involved in, IEA

GO term: telencephalon regionalization
The regionalization process that creates areas within the forebrain that will direct the behavior of cell migration in differentiation as the telencephalon develops.
Identifier: GO:0021978
Parent terms: is a regionalization; part of telencephalon development; part of forebrain regionalization
